Signature: Immune_Kong10_102genes_ImmPort_Chemokines
Species: Homo sapiens
Database: GeneSigDB
Description: ImmPort genelist of cytokines: Chemokines 40504
Tissue: Immune
Study organism: Human
Platform: N/A
Source paper: PMID 20460173, ImmPortChemokines1

Genes (97):
CCL3L1, DEFA1B, SEMA4D, CCL19, DEFB104B, CXCL3, SEMA3C, CXCL5, PPBP, CXCL6, TNC, SEMA6A, CCL20, FGF10, SEMA3G, CCL5, SEMA4B, CCL28, CCL25, PF4V1, SEMA4F, CCL22, CXCL10, SEMA5A, PROK2,
SAA2, CXCL1, CCL27, CCN1, CCL7, CXCL2, EDN2, CXCL14, TYMP, PLAU, EDN3, SEMA5B, SEMA6B, SEMA7A, CCL13, SEMA3D, SBDS, CXCL16, SEMA6C, SEMA4G, SLIT1, CXCL13, DEFB4B, CCL24, XCL2,
LECT2, DEFA3, CCL14, HTN3, SEMA4A, CCL21, CXCL11, CAMP, CCL1, EDN1, CCL16, CCL3, SEMA3F, PF4, CXCL12, SEMA6D, DEFB1, SEMA3B, SEMA4C, CXCL17, CCL11, SEMA3A, FGF2, CKLF, CTSG,
CCL17, CCL8, CCL4, CCL23, C3, CCL2, CMA1, CCL18, CX3CL1, C5, XCL1, CCL4L2, CCL15, CXCL9, DEFA5, DEFB103B, CCL26, RNASE2, SEMA3E, SLIT2, CXCL8, SAA1
